GO term: lens development in camera-type eye
Species: Danio rerio
Database: Gene Ontology annotations
Description: The process whose specific outcome is the progression of the lens over time, from its formation to the mature structure. The lens is a transparent structure in the eye through which light is focused onto the retina. An example of this process is found in Mus musculus.
Identifier: GO:0002088
Synonyms: lens development; lens development in camera-style eye
Parent terms: is a animal gross anatomical part developmental process; part of camera-type eye development
Child terms with annotated genes: lens morphogenesis in camera-type eye (13); lens fiber cell differentiation (14); lens epithelial cell proliferation (1)
Aspect: biological process
Evidence codes: IBA biological aspect of ancestor; IGI genetic interaction; IMP mutant phenotype

Genes annotated directly (24):
- ca14 (carbonic anhydrase 14): acts upstream of or within, IMP PMID:31934309
- cryaa (crystallin, alpha A): acts upstream of or within, IMP PMID:26149094
- dhx32b (DEAH-box helicase 32b): acts upstream of or within, IMP PMID:31934309
- dnajb1b (DnaJ heat shock protein family (Hsp40) member B1b): acts upstream of or within, IMP PMID:27218149
- dnmt1 (DNA methyltransferase 1): acts upstream of or within, IMP PMID:21126517
- dusp26 (dual specificity phosphatase 26): acts upstream of or within, IMP PMID:28701747
- fgf19 (fibroblast growth factor 19): acts upstream of or within, IMP PMID:18089288
- hist2h3ca1 (histone 2, H3ca1): acts upstream of or within, IMP PMID:30991053
- hsf1 (heat shock transcription factor 1): acts upstream of or within, IMP PMID:17134927
- inpp5ka (inositol polyphosphate-5-phosphatase Ka): acts upstream of or within, IMP PMID:28190459; IMP PMID:28940338
- ints7 (integrator complex subunit 7): acts upstream of or within, IMP PMID:15716491
- mab21l2 (mab-21-like 2): acts upstream of or within, IMP PMID:25127995; IMP PMID:25719200
- mia2 (MIA SH3 domain ER export factor 2): acts upstream of or within, IGI with ZFIN:ZDB-GENO-220512-12 PMID:33439675
- mia3 (MIA SH3 domain ER export factor 3): acts upstream of or within, IGI with ZFIN:ZDB-GENO-220512-12 PMID:33439675
- pax6b (paired box 6b): acts upstream of or within, IMP PMID:17397257
- pitx3 (paired-like homeodomain 3): acts upstream of or within, IMP PMID:21698120
- psmc3 (proteasome 26S subunit, ATPase 3): involved in, IMP PMID:32500975
- rbm42 (RNA binding motif protein 42): acts upstream of or within, IMP PMID:15716491
- sipa1l3 (signal-induced proliferation-associated 1 like 3): acts upstream of or within, IMP PMID:26231217
- sox21b (SRY-box transcription factor 21b): acts upstream of or within, IMP PMID:22387845
- tcf4 (transcription factor 4): acts upstream of or within, IMP PMID:21544580
- uhrf1 (ubiquitin-like with PHD and ring finger domains 1): acts upstream of or within, IMP PMID:15716491; IMP PMID:21126517
- unc45b (unc-45 myosin chaperone B): acts upstream of or within, IMP PMID:24549050 | involved in, IMP PMID:24549050
- wrap73 (WD repeat containing, antisense to TP73): acts upstream of or within, IMP PMID:33693649

Genes annotated directly: involved in, IBA (11):
crybb1l1, crygm2d1, crygm2d21, crygm2d9, crygm2e, crygn1, crygn2, crygs1, nhsa, nhsb, si:dkey-57a22.15

Further genes annotated to more specific terms (17):
- tdrd7a (tudor domain containing 7 a)
- prox1a (prospero homeobox 1a)
- tapt1b (transmembrane anterior posterior transformation 1b)
- bfsp1 (beaded filament structural protein 1)
- tdrd7b (tudor domain containing 7 b)
- hsf4 (heat shock transcription factor 4)
- pikfyve (phosphoinositide kinase, FYVE finger containing)
- atf4a (activating transcription factor 4a)
- dlx3b (distal-less homeobox 3b)
- rbm24a (RNA binding motif protein 24a)
- htr1fa (5-hydroxytryptamine receptor 1Fa)
- htr1fb (5-hydroxytryptamine receptor 1Fb)
- tapt1a (transmembrane anterior posterior transformation 1a)
- ezrb (ezrin b)
- fn1a (fibronectin 1a)
- dlx4b (distal-less homeobox 4b)
- plaat1 (phospholipase A and acyltransferase 1)
